Organism: Homo sapiens
Source: Enrichr library Rare Diseases AutoRIF ARCHS4 Predictions
Set type: genes associated with a disease
Resource: https://amp.pharm.mssm.edu/geneshot/

Genes (200):
BMPR2, PLCG1, SPTBN1, B3GAT1, EP400, SPTAN1, LMTK2, TRIM2, DIP2B, RAB6B, KCNQ2, PEX5L, SCRN1, VPS13D, SACS, SLAIN1, TRIP12, FAM168A, CLSTN3, AGAP1, HIPK2, MACF1, GSK3B, ADGRL1, DYNC1LI2,
KIF3C, UBQLN1, SFPQ, SYNGAP1, SREBF2, DCLK1, ARPP19, KIF1A, CORO2B, KIF5A, SMG1, UBR5, MAPT, CLIP3, GDI1, ADGRB2, ATP1A3, KCNA2, ATP9A, KDM3B, ARHGAP35, SKI, KALRN, SORT1, RABGAP1,
PRRC2B, CEP170, HNRNPU, NFASC, KIF1B, SNAP91, CLASP2, USP24, RIMS3, UNC13A, NR2C2, TMOD2, MAP4K4, PTPRD, PRPF8, QKI, TCF20, GNAO1, ANKRD17, YWHAG, ARID1A, MPPED1, MED13, STXBP1, FMNL2,
PREPL, AMER2, DLGAP1, POGZ, HUWE1, SRRM2, SYT1, PANK3, AP2B1, TRRAP, RC3H2, SCD5, ENC1, SV2A, SYT11, WNK1, KAT6A, KMT2A, HECTD4, MED13L, CNOT1, NSG2, CDC42BPB, NAPB, MTCL2,
SPAG9, PDZD4, GABBR1, ATP8A1, PSD3, MAP2, KCNQ3, TJP1, PPP3R1, TMEM151B, AFF4, MYO5A, SCN8A, DDX17, SLC1A2, CAMSAP2, UBR4, RERE, SYNJ1, HTT, ARHGEF12, ZNF704, RALGAPB, RBM33, STRN,
CKAP5, CADM2, APC, FAM131B, PCLO, SYN2, SECISBP2L, ZFYVE9, PTPN11, CLASP1, RNF169, GNB1, DYNLL2, YLPM1, HERC1, PAFAH1B1, GATAD2B, AFDN, AKAP11, MPRIP, AKT3, ZCCHC14, GTF2I, BRSK1, ANK2,
NRXN2, DCTN1, DLG2, MAP1A, WDR82, LONRF2, KIDINS220, SHC3, DYNC1H1, RBFOX1, ADCY1, NCAM1, DST, TNKS, BSN, SEPTIN3, NEO1, SRCAP, DNM3, NRXN1, UBXN7, MTURN, BLTP1, FAM168B, NSD1,
APP, ARHGAP21, EP300, RBFOX2, TET3, DOCK3, CHL1, WDFY3, FEM1B, IDS, TRIO, RAPGEF5, ZBTB18, MYCBP2, GTF2IP4, ADAM22, MARF1, GRIN2B, NCKAP1, DLG4, WDR26, DNAJC6, TAOK1, OGA, PTPRS

Gene list: Mental retardation short stature microcephaly eye
